Split foot
Homo sapiens, Human Phenotype Ontology gene annotations

A condition in which middle parts of the foot (toes and metatarsals) are missing giving a cleft appearance. The severity is very variable ranging from slightly hypoplastic 3rd toe over absent 2nd or 3rd toes as far as oligo- or monodactyl feet.

Identifier: HP:0001839
Synonyms: Foot ectrodactyly; Lobster-claw foot deformity; Split-foot
Parent terms: is a Abnormal foot morphology; is a Ectrodactyly

Genes with this phenotype in their diseases (14):
- BTRC (beta-transducin repeat containing E3 ubiquitin protein ligase): Isolated split hand-split foot malformation (ORPHA:2440, frequent)
- DLX5 (distal-less homeobox 5): split hand-foot malformation 1 with sensorineural hearing loss (OMIM:220600, 2/2); Isolated split hand-split foot malformation (ORPHA:2440, frequent); split hand-foot malformation 1 (OMIM:183600, very frequent)
- DLX6 (distal-less homeobox 6): Isolated split hand-split foot malformation (ORPHA:2440, frequent)
- EPS15L1 (epidermal growth factor receptor pathway substrate 15 like 1): Isolated split hand-split foot malformation (ORPHA:2440, frequent)
- FBXW4 (F-box and WD repeat domain containing 4): Isolated split hand-split foot malformation (ORPHA:2440, frequent)
- FGFR2 (fibroblast growth factor receptor 2): Jackson-Weiss syndrome (ORPHA:1540, occasional)
- GLI3 (GLI family zinc finger 3): Isolated tibial hemimelia (ORPHA:93322, occasional)
- LEF1 (lymphoid enhancer binding factor 1): Ectodermal dysplasia 17 with or without limb malformations (OMIM:621224, 1/12)
- MAP3K20 (mitogen-activated protein kinase kinase kinase 20): split-foot malformation-mesoaxial polydactyly syndrome (OMIM:616890, 4/5); Split-foot malformation-mesoaxial polydactyly syndrome (ORPHA:488232, very frequent)
- PORCN (porcupine O-acyltransferase): focal dermal hypoplasia (OMIM:305600)
- SEM1 (SEM1 26S proteasome subunit): Isolated split hand-split foot malformation (ORPHA:2440, frequent)
- TP63 (tumor protein p63): limb-mammary syndrome (OMIM:603543); split hand-foot malformation 4 (OMIM:605289); ectrodactyly, ectodermal dysplasia, and cleft lip-palate syndrome 3 (OMIM:604292, 1/6); 4 more
- UBA2 (ubiquitin like modifier activating enzyme 2): ACCES syndrome (OMIM:619959, 1/1)
- WNT10B (Wnt family member 10B): split hand-foot malformation 6 (OMIM:225300); Isolated split hand-split foot malformation (ORPHA:2440, frequent)
